GO term: cellular response to misfolded protein
Species: Sus scrofa
Database: Gene Ontology annotations
Description: Any process that results in a change in state or activity of a cell (in terms of movement, secretion, enzyme production, gene expression, etc.) as a result of a misfolded protein stimulus.
Identifier: GO:0071218
Parent terms: is a cellular response to topologically incorrect protein; is a response to misfolded protein
Child terms with annotated genes: cytoplasm protein quality control by the ubiquitin-proteasome system (3); nuclear protein quality control by the ubiquitin-proteasome system (4)
Aspect: biological process
Evidence codes: IBA biological aspect of ancestor; IEA electronic annotation

Genes annotated directly (6):
- ATXN3 (ataxin 3): involved in, IEA
- DNAJB12 (DnaJ heat shock protein family (Hsp40) member B12): involved in, IBA; IEA
- DNAJB14 (DnaJ heat shock protein family (Hsp40) member B14): involved in, IBA
- DNAJC18 (DnaJ heat shock protein family (Hsp40) member C18): involved in, IBA
- STUB1 (STIP1 homology and U-box containing protein 1): involved in, IBA; IEA
- VCP (valosin containing protein): involved in, IEA

Further genes annotated to more specific terms (6):
AKIRIN2 CUL3 KLHL15 RNF126 UBR4 UBR5
